Organism: Sus scrofa
Source: Gene Ontology annotations
Aspect: biological process
Evidence codes: IBA biological aspect of ancestor; IEA electronic annotation

Genes annotated directly (5):
- BCKDK (branched chain keto acid dehydrogenase kinase): involved in, IBA
- PDK1 (pyruvate dehydrogenase kinase 1): involved in, IBA
- PDK2 (pyruvate dehydrogenase kinase 2): involved in, IBA; IEA
- PDK3 (pyruvate dehydrogenase kinase 3): involved in, IBA; IEA
- PDK4 (pyruvate dehydrogenase kinase 4): involved in, IBA; IEA

Further genes annotated to more specific terms (3):
PDPR PGK1 SIRT4

GO term: regulation of pyruvate decarboxylation to acetyl-CoA
Any process that modulates the frequency, rate or extent of the chemical reactions and pathways resulting in the formation of acetyl-CoA from pyruvate. In most organisms, this pathway links glycolysis to the TCA cycle, by a series of three reactions carried out by a multisubunit complex called the 'pyruvate dehydrogenase complex', even though pyruvate dehydrogenase activity describes only one of those reactions.
Identifier: GO:0010510
Synonyms: regulation of acetyl-CoA biosynthetic process from pyruvate
Parent terms: is a regulation of acyl-CoA biosynthetic process
Regulates: regulates pyruvate decarboxylation to acetyl-CoA
Child terms with annotated genes: positive regulation of pyruvate decarboxylation to acetyl-CoA (1); negative regulation of pyruvate decarboxylation to acetyl-CoA (2)
